GO term: negative regulation of miRNA metabolic process
Species: Rattus norvegicus
Database: Gene Ontology annotations
Description: Any process that stops, prevents or reduces the frequency, rate or extent of miRNA metabolic process.
Identifier: GO:2000629
Synonyms: negative regulation of microRNA metabolic process
Parent terms: is a negative regulation of RNA metabolic process; is a regulation of miRNA metabolic process
Regulates: negatively regulates miRNA metabolic process
Child terms with annotated genes: negative regulation of miRNA transcription (32); negative regulation of miRNA catabolic process (2)
Aspect: biological process
Evidence codes: IMP mutant phenotype

Genes annotated directly (1):
- Ep300 (EP300 lysine acetyltransferase): involved in, IMP PMID:22367739

Further genes annotated to more specific terms (34):
App, Bmp4, Esr1, Gas5, Gata6, Hdac2, Hdac4, Hif1a, Lilrb4, Ncor1, Ncor2, Nfatc3, Nfatc4, Nfib, Olr1, Pdgfb, Pou2f1, Pou5f1, Ppara, Ppard, Pparg, Qki, Rara, Rela, Rest,
Smad3, Sox9, Srf, Tent2, Tgfb1, Tgfbr1, Twist1, Yy1, Zfp512b
